# adaxial cell (part 1 of 2)

Organism: Danio rerio
Source: Alliance of Genome Resources curated wild-type expression
Aspect: zebrafish anatomy

Muscle precursor cell that is adjacent to the notochord and part of the presomitic mesoderm.

Genes expressed here (407):
- abl2: (Segmentation:5-9 somites, RNA in situ); (Segmentation:14-19 somites, RNA in situ); 2 more
- ace: (Segmentation:5-9 somites, RNA in situ)
- ackr3b: (Segmentation:5-9 somites, RNA in situ); (Segmentation:1-4 somites, RNA in situ); 1 more
- aco2: (Segmentation:10-13 somites, RNA in situ); (Segmentation:1-4 somites, RNA in situ); 1 more
- acta1a: (Segmentation:5-9 somites, RNA in situ); (Segmentation:10-13 somites, RNA in situ); 1 more
- acta1b: (Segmentation:14-19 somites, RNA in situ) PMID:19141670; (Segmentation:14-19 somites, RNA in situ) PMID:17537787; 3 more
- acta2: (Segmentation:14-19 somites, RNA in situ); (Segmentation:1-4 somites, RNA in situ); 2 more
- actc1a: (Segmentation:1-4 somites, RNA in situ) PMID:18713863
- actc1b: (Segmentation:5-9 somites, RNA in situ); (Segmentation:14-19 somites, RNA in situ); 3 more
- actn2b: (Segmentation:14-19 somites, RNA in situ) PMID:19842183; (Segmentation:10-13 somites, RNA in situ) PMID:22253474
- actn3a: (Segmentation:5-9 somites, RNA in situ); (Segmentation:1-4 somites, RNA in situ); 2 more
- actn3b: (Segmentation:14-19 somites, RNA in situ) PMID:19842183
- adprh: (Segmentation:5-9 somites, RNA in situ); (Segmentation:10-13 somites, RNA in situ); 1 more
- ahcyl2b: (Segmentation:1-4 somites, RNA in situ); (Segmentation:10-13 somites, RNA in situ); 1 more
- akap12b: (Segmentation:5-9 somites, RNA in situ); (Segmentation:1-4 somites, RNA in situ); 6 more
- akap1b: (Segmentation:5-9 somites, RNA in situ); (Segmentation:10-13 somites, RNA in situ); 2 more
- aktip (akt interacting protein): (Segmentation:14-19 somites, RNA in situ)
- alcama: (Pharyngula:Prim-5, RNA in situ) PMID:16750657; (Segmentation:20-25 somites, RNA in situ) PMID:16750657; 1 more
- aldoaa (aldolase, fructose-bisphosphate A a): (Segmentation:20-25 somites, RNA in situ); (Segmentation:14-19 somites, RNA in situ); 1 more
- aldoab: (Segmentation:1-4 somites, RNA in situ); (Segmentation:5-9 somites, RNA in situ); 1 more
- alpi.1: (Segmentation:10-13 somites, RNA in situ); (Segmentation:1-4 somites, RNA in situ); 1 more
- alpk2: (Segmentation:5-9 somites, RNA in situ) PMID:29888752; (Segmentation:26+ somites, RNA in situ) PMID:29888752
- anxa11a: (Segmentation:10-13 somites, RNA in situ); (Segmentation:5-9 somites, RNA in situ); 1 more
- aplnra: (Segmentation:10-13 somites, RNA in situ) PMID:17085078; (Segmentation:14-19 somites, RNA in situ) PMID:17085078
- aplnrb: (Gastrula:Bud, RNA in situ) PMID:17336906; (Segmentation:5-9 somites, RNA in situ) PMID:17336905
- apobec2a: (Segmentation:5-9 somites, RNA in situ); (Segmentation:14-19 somites, RNA in situ); 2 more
- arfip2b: (Segmentation:10-13 somites, RNA in situ); (Segmentation:1-4 somites, RNA in situ); 2 more
- arhgef1: (Segmentation:1-4 somites, RNA in situ); (Segmentation:5-9 somites, RNA in situ); 1 more
- arl4ab: (Segmentation:5-9 somites, RNA in situ); (Segmentation:10-13 somites, RNA in situ); 2 more
- arpp21: (Segmentation:14-19 somites, RNA in situ)
- asb2b: (Segmentation:1-4 somites, RNA in situ); (Segmentation:5-9 somites, RNA in situ); 1 more
- atp1a1a.1: (Segmentation:14-19 somites, RNA in situ) PMID:16628609
- atp1a1a.4: (Segmentation:14-19 somites, RNA in situ)
- atp1b1a: (Segmentation:5-9 somites, RNA in situ); (Segmentation:10-13 somites, RNA in situ); 1 more
- atp2a1: (Segmentation:14-19 somites, RNA in situ) PMID:23789105; (Segmentation:14-19 somites, RNA in situ) PMID:17699609; 1 more
- atp5f1d: (Segmentation:14-19 somites, RNA in situ); (Segmentation:5-9 somites, RNA in situ); 2 more
- atp5mc1: (Segmentation:10-13 somites, RNA in situ); (Segmentation:14-19 somites, RNA in situ); 2 more
- atp5mc3b: (Segmentation:1-4 somites, RNA in situ); (Segmentation:10-13 somites, RNA in situ); 1 more
- atp5pd: (Segmentation:5-9 somites, RNA in situ); (Segmentation:10-13 somites, RNA in situ); 2 more
- bcam (basal cell adhesion molecule (Lutheran blood group)): (Segmentation:1-4 somites, RNA in situ); (Segmentation:5-9 somites, RNA in situ); 1 more
- bcl2l10: (Segmentation:5-9 somites, RNA in situ); (Segmentation:10-13 somites, RNA in situ); 1 more
- bin1b: (Segmentation:5-9 somites, RNA in situ); (Segmentation:1-4 somites, RNA in situ); 1 more
- btg1: (Segmentation:1-4 somites, RNA in situ); (Segmentation:10-13 somites, RNA in situ); 1 more
- btg2: (Segmentation:1-4 somites, RNA in situ); (Segmentation:14-19 somites, RNA in situ); 2 more
- cacna1ha: (Segmentation:10-13 somites, RNA in situ); (Segmentation:14-19 somites, RNA in situ); 2 more
- cap1: (Gastrula:Bud, RNA in situ) PMID:17689522; (Segmentation:5-9 somites, RNA in situ) PMID:17689522; 1 more
- capza1b: (Segmentation:1-4 somites, RNA in situ); (Segmentation:10-13 somites, RNA in situ); 1 more
- casq2: (Segmentation:1-4 somites, RNA in situ); (Segmentation:14-19 somites, RNA in situ); 2 more
- casz1: (Segmentation:1-4 somites, RNA in situ); (Segmentation:5-9 somites, RNA in situ); 1 more
- cav3 (caveolin 3): (Pharyngula:Prim-5, RNA in situ) PMID:15888488; (Segmentation:5-9 somites, RNA in situ) PMID:15888488
- cavin4b: (Segmentation:14-19 somites, RNA in situ); (Segmentation:10-13 somites, RNA in situ) PMID:34633413
- cbsa: (Segmentation:5-9 somites, RNA in situ); (Segmentation:1-4 somites, RNA in situ); 1 more
- ccdc191: (Segmentation:10-13 somites, RNA in situ); (Segmentation:1-4 somites, RNA in situ); 1 more
- ccdc80l1: (Segmentation:10-13 somites, RNA in situ) PMID:22384085; (Pharyngula:Prim-5, RNA in situ) PMID:22384085
- ccn2a: (Pharyngula:Prim-5, RNA in situ) PMID:20503371; (Segmentation:5-9 somites, RNA in situ) PMID:20503371
- cd151: (Segmentation:10-13 somites, RNA in situ); (Segmentation:14-19 somites, RNA in situ); 2 more
- cd276: (Segmentation:14-19 somites, RNA in situ); (Segmentation:1-4 somites, RNA in situ); 2 more
- cdh15: (Segmentation:14-19 somites, RNA in situ)
- cdh2: (Segmentation:20-25 somites, RNA in situ) PMID:14667409
- cdkn1ca: (Segmentation:10-13 somites, RNA in situ) PMID:21147088; (Segmentation:10-13 somites, RNA in situ); 7 more
- cebp1: (Segmentation:14-19 somites, RNA in situ)
- celf2: (Segmentation:5-9 somites, RNA in situ) PMID:12763013
- chchd10: (Segmentation:5-9 somites, RNA in situ); (Segmentation:10-13 somites, RNA in situ); 1 more
- chrd: (Segmentation:1-4 somites, RNA in situ) PMID:9441687
- chrna1 (cholinergic receptor nicotinic alpha 1 subunit): (Segmentation:14-19 somites, RNA in situ) PMID:17699609
- chrne: (Segmentation:10-13 somites, RNA in situ); (Segmentation:1-4 somites, RNA in situ); 1 more
- cited4b: (Segmentation:14-19 somites, RNA in situ); (Segmentation:5-9 somites, RNA in situ) PMID:23789100; 1 more
- ckmb: (Segmentation:14-19 somites, RNA in situ)
- clic4: (Segmentation:14-19 somites, RNA in situ) PMID:19007914; (Segmentation:10-13 somites, RNA in situ) PMID:19007914
- cluha: (Segmentation:5-9 somites, RNA in situ); (Segmentation:1-4 somites, RNA in situ); 2 more
- cnn2: (Segmentation:5-9 somites, RNA in situ)
- col15a1b: (Segmentation:5-9 somites, RNA in situ); (Segmentation:5-9 somites, RNA in situ) PMID:21044700; 8 more
- col18a1a: (Segmentation:10-13 somites, RNA in situ); (Segmentation:1-4 somites, RNA in situ); 1 more
- col27a1a: (Segmentation:10-13 somites, RNA in situ) PMID:20041163
- col5a2a: (Segmentation:20-25 somites, RNA in situ); (Segmentation:5-9 somites, RNA in situ); 1 more
- cox4i1: (Segmentation:5-9 somites, RNA in situ); (Segmentation:1-4 somites, RNA in situ); 1 more
- cox5aa: (Segmentation:1-4 somites, RNA in situ); (Segmentation:10-13 somites, RNA in situ); 1 more
- coxfa4b: (Segmentation:14-19 somites, RNA in situ)
- cpn1: (Segmentation:10-13 somites, RNA in situ); (Segmentation:14-19 somites, RNA in situ); 2 more
- crabp2a: (Segmentation:1-4 somites, RNA in situ); (Segmentation:1-4 somites, RNA in situ) PMID:15661643; 4 more
- crlf3: (Segmentation:1-4 somites, RNA in situ); (Gastrula:Bud, RNA in situ) PMID:35795682; 5 more
- ctnnb1: (Segmentation:1-4 somites, RNA in situ) PMID:8562427
- cux1b: (Segmentation:5-9 somites, RNA in situ); (Segmentation:1-4 somites, RNA in situ); 1 more
- cxcl12b: (Segmentation:14-19 somites, RNA in situ) PMID:17517144; (Gastrula:Bud, RNA in situ) PMID:17517144; 4 more
- cxcr4a: (Gastrula:Bud, RNA in situ) PMID:11731248
- cxcr4b: (Segmentation:1-4 somites, RNA in situ); (Segmentation:20-25 somites, RNA in situ) PMID:17517144; 6 more
- cyc1: (Segmentation:1-4 somites, RNA in situ); (Segmentation:10-13 somites, RNA in situ); 1 more
- cyp3c3: (Segmentation:10-13 somites, RNA in situ); (Segmentation:1-4 somites, RNA in situ); 2 more
- cyria: (Segmentation:5-9 somites, RNA in situ); (Segmentation:1-4 somites, RNA in situ); 2 more
- dact3a: (Gastrula:Bud, RNA in situ) PMID:25266145
- dag1: (Segmentation:5-9 somites, RNA in situ) PMID:12091319; (Segmentation:5-9 somites, RNA in situ) PMID:18632251
- dchs1b: (Segmentation:14-19 somites, RNA in situ)
- dcun1d2a: (Segmentation:14-19 somites, RNA in situ)
- ddit4 (DNA damage inducible transcript 4): (Segmentation:1-4 somites, RNA in situ); (Segmentation:5-9 somites, RNA in situ); 1 more
- desma: (Segmentation:14-19 somites, RNA in situ) PMID:17699609; (Segmentation:10-13 somites, RNA in situ) PMID:17699609; 3 more
- dgcr2: (Segmentation:14-19 somites, RNA in situ); (Segmentation:1-4 somites, RNA in situ); 2 more
- dlat: (Segmentation:14-19 somites, RNA in situ) PMID:19007914; (Segmentation:10-13 somites, RNA in situ) PMID:19007914; 1 more
- dldh: (Segmentation:10-13 somites, RNA in situ); (Segmentation:5-9 somites, RNA in situ); 1 more
- dlst: (Segmentation:10-13 somites, RNA in situ); (Segmentation:5-9 somites, RNA in situ); 2 more
- dnaja: (Segmentation:1-4 somites, RNA in situ); (Segmentation:10-13 somites, RNA in situ); 1 more
- dnm2a: (Segmentation:14-19 somites, RNA in situ) PMID:26842864; (Segmentation:5-9 somites, RNA in situ) PMID:26842864; 2 more
- dyrk3: (Segmentation:14-19 somites, RNA in situ); (Segmentation:10-13 somites, RNA in situ) PMID:28695966; 2 more
- efemp2a: (Segmentation:1-4 somites, RNA in situ); (Segmentation:10-13 somites, RNA in situ); 4 more
- ehd1b: (Segmentation:5-9 somites, RNA in situ); (Segmentation:14-19 somites, RNA in situ); 2 more
- elmo1: (Segmentation:1-4 somites, RNA in situ); (Segmentation:14-19 somites, RNA in situ); 4 more
- elob: (Segmentation:5-9 somites, RNA in situ); (Segmentation:1-4 somites, RNA in situ); 1 more
- en1a: (Pharyngula:Prim-5, RNA in situ) PMID:15888488
- en2a: (Segmentation:14-19 somites, RNA in situ) PMID:9609821; (Segmentation:10-13 somites, RNA in situ) PMID:23133395; 1 more
- ephb3a: (Segmentation:10-13 somites, RNA in situ); (Segmentation:5-9 somites, RNA in situ); 1 more
- esrra: (Segmentation:14-19 somites, RNA in situ); (Segmentation:14-19 somites, RNA in situ) PMID:17997606
- fabp3: (Segmentation:14-19 somites, RNA in situ)
- fbn3: (Segmentation:14-19 somites, RNA in situ) PMID:19007914; (Segmentation:10-13 somites, RNA in situ) PMID:19007914
- fgf17 (fibroblast growth factor 17): (Segmentation:5-9 somites, RNA in situ); (Segmentation:1-4 somites, RNA in situ); 2 more
- fh (fumarate hydratase): (Segmentation:1-4 somites, RNA in situ); (Segmentation:14-19 somites, RNA in situ); 2 more
- fhl1a: (Segmentation:14-19 somites, RNA in situ); (Segmentation:10-13 somites, RNA in situ); 2 more
- fitm2 (fat storage inducing transmembrane protein 2): (Segmentation:14-19 somites, RNA in situ)
- flnca (filamin C, gamma a (actin binding protein 280)): (Segmentation:10-13 somites, RNA in situ) PMID:22706277
- flncb: (Segmentation:10-13 somites, RNA in situ) PMID:22706277
- foxc1a: (Segmentation:1-4 somites, RNA in situ) PMID:31312422; (Segmentation:5-9 somites, RNA in situ) PMID:31312422; 1 more
- foxd3: (Segmentation:14-19 somites, RNA in situ) PMID:16386728; (Segmentation:10-13 somites, RNA in situ) PMID:16386728
- foxd5: (Segmentation:5-9 somites, RNA in situ) PMID:19818746; (Pharyngula:Prim-5, RNA in situ) PMID:19818746; 4 more
- fras1 (Fraser extracellular matrix complex subunit 1): (Segmentation:14-19 somites, RNA in situ) PMID:24244857
- frem3: (Segmentation:5-9 somites, RNA in situ); (Segmentation:5-9 somites, RNA in situ) PMID:19007914; 6 more
- fstl1a: (Segmentation:5-9 somites, RNA in situ); (Segmentation:14-19 somites, RNA in situ); 1 more
- fstl1b: (Segmentation:5-9 somites, RNA in situ) PMID:16890217; (Segmentation:5-9 somites, RNA in situ); 1 more
- fxr1: (Segmentation:10-13 somites, RNA in situ); (Segmentation:1-4 somites, RNA in situ); 1 more
- fxr2: (Segmentation:1-4 somites, RNA in situ); (Segmentation:10-13 somites, RNA in situ); 1 more
- fzd2: (Segmentation:10-13 somites, RNA in situ); (Segmentation:5-9 somites, RNA in situ); 1 more
- fzd7b: (Segmentation:5-9 somites, RNA in situ)
- gars1: (Segmentation:5-9 somites, RNA in situ); (Segmentation:10-13 somites, RNA in situ); 1 more
- gatm: (Segmentation:10-13 somites, RNA in situ); (Segmentation:1-4 somites, RNA in situ); 1 more
- gli1: (Segmentation:14-19 somites, RNA in situ); (Pharyngula:Prim-5, RNA in situ) PMID:25077969; 6 more
- gli2a: (Segmentation:1-4 somites, RNA in situ) PMID:12620981
- glud1b: (Segmentation:14-19 somites, RNA in situ)
- gnai2a: (Segmentation:5-9 somites, RNA in situ); (Segmentation:10-13 somites, RNA in situ); 2 more
- got2b: (Segmentation:1-4 somites, RNA in situ); (Segmentation:10-13 somites, RNA in situ); 2 more
- gpd2: (Segmentation:10-13 somites, RNA in situ); (Segmentation:5-9 somites, RNA in situ); 1 more
- gpr161b: (Segmentation:14-19 somites, RNA in situ) PMID:31884103
- grem1a: (Segmentation:10-13 somites, RNA in situ) PMID:15749084; (Segmentation:14-19 somites, RNA in situ) PMID:15749084
- grnb: (Segmentation:20-25 somites, RNA in situ) PMID:16277664; (Segmentation:14-19 somites, RNA in situ) PMID:16277664
- hapln1a: (Segmentation:10-13 somites, RNA in situ) PMID:19267601; (Segmentation:1-4 somites, RNA in situ) PMID:19267601; 2 more
- has2: (Segmentation:1-4 somites, RNA in situ); (Segmentation:5-9 somites, RNA in situ); 1 more
- hax1: (Segmentation:1-4 somites, RNA in situ); (Segmentation:10-13 somites, RNA in situ); 2 more
- hccsb: (Segmentation:5-9 somites, RNA in situ); (Segmentation:10-13 somites, RNA in situ); 1 more
- hdlbpb: (Segmentation:5-9 somites, RNA in situ)
- her15.1: (Segmentation:10-13 somites, RNA in situ); (Segmentation:5-9 somites, RNA in situ); 2 more
- her4.1: (Segmentation:5-9 somites, RNA in situ) PMID:10101116
- hey1: (Segmentation:10-13 somites, RNA in situ); (Segmentation:1-4 somites, RNA in situ); 1 more
- hgfa (hepatocyte growth factor a): (Segmentation:1-4 somites, RNA in situ) PMID:19035351
- hhip: (Pharyngula:Prim-5, RNA in situ) PMID:16121254; (Segmentation:5-9 somites, RNA in situ) PMID:16765934
- hk1: (Segmentation:14-19 somites, RNA in situ); (Segmentation:1-4 somites, RNA in situ); 2 more
- hmgb3a: (Segmentation:14-19 somites, RNA in situ)
- hnmt: (Segmentation:10-13 somites, RNA in situ); (Segmentation:1-4 somites, RNA in situ); 3 more
- hsp90aa1.1: (Segmentation:14-19 somites, RNA in situ); (Segmentation:14-19 somites, RNA in situ) PMID:19007914; 3 more
- hsp90aa1.2: (Segmentation:1-4 somites, RNA in situ); (Segmentation:5-9 somites, RNA in situ); 1 more
- hspa9: (Segmentation:1-4 somites, RNA in situ); (Segmentation:10-13 somites, RNA in situ); 1 more
- hspb1: (Segmentation:14-19 somites, RNA in situ) PMID:19007914; (Segmentation:10-13 somites, RNA in situ) PMID:19007914
- hspb7: (Segmentation:14-19 somites, RNA in situ)
- hspb9l: (Segmentation:14-19 somites, RNA in situ) PMID:22205996
- hspd1: (Segmentation:10-13 somites, RNA in situ); (Segmentation:1-4 somites, RNA in situ); 1 more
- idh1: (Segmentation:1-4 somites, RNA in situ); (Segmentation:5-9 somites, RNA in situ); 2 more
- idh3a: (Segmentation:5-9 somites, RNA in situ); (Segmentation:1-4 somites, RNA in situ); 2 more
- igfbp1a: (Segmentation:5-9 somites, RNA in situ); (Segmentation:10-13 somites, RNA in situ); 1 more
- im:6894471: (Segmentation:14-19 somites, RNA in situ)
- im:6896270: (Segmentation:1-4 somites, RNA in situ); (Segmentation:5-9 somites, RNA in situ); 1 more
- im:6912125: (Segmentation:10-13 somites, RNA in situ); (Segmentation:5-9 somites, RNA in situ); 2 more
- im:7135980 (im:7135980): (Segmentation:5-9 somites, RNA in situ); (Segmentation:1-4 somites, RNA in situ); 1 more
- im:7140566: (Segmentation:14-19 somites, RNA in situ)
- im:7140810: (Segmentation:5-9 somites, RNA in situ); (Segmentation:1-4 somites, RNA in situ); 1 more
- im:7160493: (Segmentation:5-9 somites, RNA in situ); (Segmentation:1-4 somites, RNA in situ); 2 more
- ism1: (Gastrula:Bud, RNA in situ) PMID:33367974
- itga5: (Segmentation:5-9 somites, RNA in situ); (Segmentation:5-9 somites, RNA in situ) PMID:15809040; 4 more
- itgb1b (integrin subunit beta 1b): (Segmentation:1-4 somites, RNA in situ) PMID:15809039
- itgb6: (Segmentation:14-19 somites, RNA in situ)
- jag2b: (Segmentation:5-9 somites, RNA in situ) PMID:35388409; (Segmentation:10-13 somites, RNA in situ) PMID:35388409
- jph2: (Segmentation:1-4 somites, RNA in situ); (Segmentation:5-9 somites, RNA in situ); 2 more
- jun (Jun proto-oncogene, AP-1 transcription factor subunit): (Segmentation:14-19 somites, RNA in situ)
- kbtbd8: (Segmentation:5-9 somites, RNA in situ); (Segmentation:10-13 somites, RNA in situ); 1 more
- kdm7aa (lysine demethylase 7A a): (Segmentation:10-13 somites, RNA in situ); (Segmentation:1-4 somites, RNA in situ); 1 more
- klhl41b: (Segmentation:14-19 somites, RNA in situ)
- lama2: (Segmentation:14-19 somites, RNA in situ) PMID:21246659; (Segmentation:10-13 somites, RNA in situ) PMID:17438294
- lama4: (Segmentation:14-19 somites, RNA in situ); (Segmentation:14-19 somites, RNA in situ) PMID:21246659
- lamb2: (Segmentation:14-19 somites, RNA in situ) PMID:21246659
- lamc1: (Segmentation:10-13 somites, RNA in situ); (Segmentation:5-9 somites, RNA in situ); 4 more
- laptm4a: (Segmentation:5-9 somites, RNA in situ); (Segmentation:10-13 somites, RNA in situ); 1 more
- large2: (Segmentation:5-9 somites, RNA in situ) PMID:18632251
- lbx2: (Gastrula:Bud, RNA in situ) PMID:19216761; (Segmentation:10-13 somites, RNA in situ) PMID:19216761
- ldb3a: (Segmentation:14-19 somites, RNA in situ) PMID:16982050; (Segmentation:5-9 somites, RNA in situ) PMID:16982050; 1 more
- lims2: (Segmentation:10-13 somites, RNA in situ); (Segmentation:1-4 somites, RNA in situ); 2 more
- llgl2 (LLGL scribble cell polarity complex component 2): (Segmentation:14-19 somites, RNA in situ)
- lmna: (Segmentation:1-4 somites, RNA in situ); (Segmentation:10-13 somites, RNA in situ); 4 more
- lmod2b: (Segmentation:20-25 somites, RNA in situ) PMID:42428299
- loxl3b: (Segmentation:1-4 somites, RNA in situ); (Segmentation:5-9 somites, RNA in situ); 1 more
- lpar1: (Segmentation:14-19 somites, RNA in situ) PMID:18606866; (Segmentation:5-9 somites, RNA in situ) PMID:18606866
- lrp4 (low density lipoprotein receptor-related protein 4): (Segmentation:14-19 somites, RNA in situ) PMID:24244857
- lrpprc: (Segmentation:1-4 somites, RNA in situ); (Segmentation:5-9 somites, RNA in situ); 1 more
- lrrc39: (Segmentation:10-13 somites, RNA in situ); (Segmentation:5-9 somites, RNA in situ); 1 more
- lrrfip1a: (Segmentation:10-13 somites, RNA in situ); (Segmentation:1-4 somites, RNA in situ); 1 more
- lrtm2a: (Segmentation:5-9 somites, RNA in situ); (Segmentation:10-13 somites, RNA in situ); 2 more
- lurap1l (leucine rich adaptor protein 1 like): (Segmentation:1-4 somites, RNA in situ); (Segmentation:10-13 somites, RNA in situ); 1 more
- mdh1aa: (Segmentation:5-9 somites, RNA in situ); (Segmentation:1-4 somites, RNA in situ); 1 more
- mdh1ab: (Segmentation:10-13 somites, RNA in situ); (Segmentation:1-4 somites, RNA in situ); 1 more
- mdm2: (Segmentation:10-13 somites, RNA in situ); (Segmentation:1-4 somites, RNA in situ); 1 more
- mef2ca: (Segmentation:14-19 somites, RNA in situ); (Segmentation:1-4 somites, RNA in situ); 4 more
- mef2cb: (Segmentation:10-13 somites, RNA in situ) PMID:22750409; (Segmentation:10-13 somites, RNA in situ) PMID:24844180

Identifier: ZFA:0000003
Synonyms: adaxial cells
Parent terms: is a anatomical entity; is a cell; part of segmental plate
